actin rod assembly (GO:0031247)
Mus musculus, miEAA, GO Annotations indirect mature

microRNAs (3):
- mmu-miR-1264-3p
- mmu-miR-181b-5p
- mmu-miR-190a-5p
